microRNA set: PTGS2
Species: Homo sapiens
Database: miEAA, miRTarBase mature

microRNAs (20):
- hsa-miR-335-5p
- hsa-miR-124-3p
- hsa-miR-204-5p
- hsa-miR-137-3p
- hsa-miR-132-3p
- hsa-miR-144-3p
- hsa-miR-181a-5p
- hsa-miR-379-3p
- hsa-miR-16-5p
- hsa-let-7b-5p
- hsa-miR-26a-5p
- hsa-miR-128-3p
- hsa-miR-143-3p
- hsa-miR-146a-5p
- hsa-miR-589-5p
- hsa-miR-199a-5p
- hsa-miR-558
- hsa-miR-199a-3p
- hsa-miR-101-3p
- hsa-miR-26b-5p
